# delayed puberty, self-limited

Organism: Homo sapiens
Source: GenCC gene-disease validity submissions

Genes (2):
- LGR4 (leucine rich repeat containing G protein-coupled receptor 4): limited (unknown, Labcorp Genetics (formerly Invitae)) PMID:24519938 PMID:29089047
- DLG2 (discs large MAGUK scaffold protein 2): limited (autosomal dominant, Ambry Genetics); limited (autosomal recessive, Ambry Genetics)

Identifier: MONDO:0859205
